Organism: Rattus norvegicus
Source: Gene Ontology annotations
Aspect: biological process
Evidence codes: IDA direct assay; IEA electronic annotation; IEP expression pattern; IMP mutant phenotype; ISO sequence orthology

Genes annotated directly (65):
- Mmp2 (matrix metallopeptidase 2): involved in, IEP PMID:19660200
- Btg2 (BTG anti-proliferation factor 2): involved in, IEP PMID:8879470
- Xbp1 (X-box binding protein 1): involved in, IDA PMID:16889758
- Oxt (oxytocin/neurophysin I prepropeptide): involved in, IEP PMID:18823708
- Src (SRC proto-oncogene, non-receptor tyrosine kinase): involved in, IEP PMID:20356829
- Fzd3 (frizzled class receptor 3): involved in, IEP PMID:16258230
- Tacr2 (tachykinin receptor 2): involved in, IEP PMID:18440496
- Nrf1 (nuclear respiratory factor 1): involved in, IDA PMID:9575220
- Eef1a2 (eukaryotic translation elongation factor 1 alpha 2): involved in, IEP PMID:8750861
- Ghrl (ghrelin and obestatin prepropeptide): involved in, IEP PMID:23525979
- Il6 (interleukin 6): involved in, IEP PMID:19410369
- Dcx (doublecortin): involved in, IEP PMID:19499587
- Egr1 (early growth response 1): involved in, IEP PMID:21334415
- Akap12 (A-kinase anchoring protein 12): involved in, IEP PMID:23912647
- Kcnj6 (potassium inwardly-rectifying channel, subfamily J, member 6): involved in, IEP PMID:10215164
- Sod2 (superoxide dismutase 2): involved in, IEP PMID:17962976
- Bcl2l1 (Bcl2-like 1): involved in, IEP PMID:17700647
- Hp (haptoglobin): involved in, IEP PMID:9435654
- Cntf (ciliary neurotrophic factor): involved in, IEP PMID:19576889
- Cdk2 (cyclin dependent kinase 2): involved in, IDA PMID:15607308
- Avp (arginine vasopressin): involved in, IEP PMID:7700499
- Nr3c1 (nuclear receptor subfamily 3, group C, member 1): involved in, IEP PMID:22040414
- Htr7 (5-hydroxytryptamine receptor 7): involved in, IEP PMID:18195451
- Mstn (myostatin): involved in, IEP PMID:18787495
- Ppargc1a (PPARG coactivator 1 alpha): involved in, IEP PMID:20375275
- Fmr1 (fragile X messenger ribonucleoprotein 1): involved in, IEP PMID:10686356
- Nr4a1 (nuclear receptor subfamily 4, group A, member 1): involved in, IEP PMID:9630512
- Th (tyrosine hydroxylase): involved in, IEP PMID:21296669
- Atp1a3 (ATPase Na+/K+ transporting subunit alpha 3): acts upstream of or within, ISO
- Npy1r (neuropeptide Y receptor Y1): involved in, IEP PMID:16904299
- Grin2b (glutamate ionotropic receptor NMDA type subunit 2B): involved in, IEP PMID:20514696
- Pebp1 (phosphatidylethanolamine binding protein 1): involved in, IEP PMID:11166120
- Ngf (nerve growth factor): involved in, IEP PMID:19059440
- Tacr1 (tachykinin receptor 1): involved in, IEP PMID:18440496
- Brd1 (bromodomain containing 1): involved in, IEP PMID:22675730
- Epo (erythropoietin): involved in, IEP PMID:19185286
- mt-Co1 (cytochrome c oxidase I, mitochondrial): involved in, IEP PMID:14519661
- Bdnf (brain-derived neurotrophic factor): involved in, IEP PMID:11007900
- Mfn2 (mitofusin 2): involved in, IEP PMID:26513006; IEA
- Disc1 (DISC1 scaffold protein): involved in, IEP PMID:19499587
- Prickle2 (prickle planar cell polarity protein 2): involved in, ISO
- Crhr1 (corticotropin releasing hormone receptor 1): involved in, IMP PMID:17015825
- P2rx7 (purinergic receptor P2X 7): acts upstream of or within, ISO
- Bcl2 (BCL2, apoptosis regulator): involved in, IEP PMID:17700647
- Kcnj3 (potassium inwardly-rectifying channel, subfamily J, member 3): involved in, IEP PMID:10215164
- Reln (reelin): involved in, IEP PMID:19499587
- Gjb6 (gap junction protein, beta 6): involved in, IEP PMID:23149765
- Tgfbr1 (transforming growth factor, beta receptor 1): involved in, IEP PMID:16682418
- S100a13 (S100 calcium binding protein A13): involved in, IEP PMID:19142028
- Prickle1 (prickle planar cell polarity protein 1): involved in, ISO
- Ryr1 (ryanodine receptor 1): involved in, IEP PMID:23111891
- Akap5 (A-kinase anchoring protein 5): involved in, IEP PMID:14732469
- Mfn1 (mitofusin 1): involved in, IEP PMID:26513006; IEA
- Rab3a (RAB3A, member RAS oncogene family): acts upstream of or within, ISO
- Nqo1 (NAD(P)H quinone dehydrogenase 1): involved in, IEP PMID:28887183
- Gria1 (glutamate ionotropic receptor AMPA type subunit 1): involved in, IEP PMID:20554014; IEP PMID:34742997
- Opa1 (OPA1, mitochondrial dynamin like GTPase): involved in, IEP PMID:26513006
- Kmt2c (lysine methyltransferase 2C): involved in, IEP PMID:27207907
- Akap9 (A-kinase anchoring protein 9): involved in, IEP PMID:14732469
- Musk (muscle associated receptor tyrosine kinase): involved in, IMP PMID:16870737
- Hnrnpd (heterogeneous nuclear ribonucleoprotein D): involved in, IEP PMID:20375275
- Cyfip1 (cytoplasmic FMR1 interacting protein 1): involved in, IDA PMID:25453757
- Cd14 (CD14 molecule): involved in, IEP PMID:19464360
- Ntrk1 (neurotrophic receptor tyrosine kinase 1): involved in, IDA PMID:19596387
- Aif1 (allograft inflammatory factor 1): involved in, IEP PMID:19410369

Further genes annotated to more specific terms (24):
Actb Ciita Rpe65 Fbxo32 Palm Grm1 Psmb9 Igf1 Neurod2 Slc9a1 Nsmf Pten Rps6kb1 Hpca Trim63 Gnat1 Adss1 Myo6 Hif1a Rest Calr Myog Adss2 Lrrc15

GO term: response to electrical stimulus
Any process that results in a change in state or activity of a cell or an organism (in terms of movement, secretion, enzyme production, gene expression, etc.) as a result of an electrical stimulus.
Identifier: GO:0051602
Parent terms: is a response to abiotic stimulus
Child terms with annotated genes: response to electrical stimulus involved in regulation of muscle adaptation (5); cellular response to electrical stimulus (20)
